# The Oncogenic Action of Succinate

Organism: Rattus norvegicus
Source: PathWhiz, Enrichment Map gene sets
Note: members projected from human orthologs

Genes (26):
Sdhc, Idh2, Cs, Dld, Pc, Aco2, Sdhd, Idh3a, Suclg2, Idh3g, Egln2, Egln1, Fh, Pdhb, Mpc1, Sdhb, Idh1, Slc25a10, Dlat, Dhtkd1, Egln3, Suclg1, Sdha, Idh3b, Aco1,
Dlst

Identifier: PW002360
